GO0001102 rna polymerase ii activating transcription factor binding
Homo sapiens, miEAA, miRWalk GO mature

microRNAs (82):
hsa-miR-342-3p hsa-miR-18a-5p hsa-miR-192-5p hsa-miR-181d-5p hsa-miR-181b-5p hsa-miR-181a-5p hsa-miR-183-5p hsa-miR-615-3p hsa-miR-130b-3p hsa-miR-92a-3p hsa-miR-29c-3p hsa-miR-122-5p hsa-miR-15b-5p hsa-miR-222-3p hsa-miR-429 hsa-miR-99a-5p hsa-miR-454-3p hsa-miR-296-3p hsa-let-7b-5p hsa-miR-24-3p hsa-miR-1301-3p hsa-miR-505-3p hsa-miR-361-5p hsa-miR-155-5p hsa-miR-9-5p
hsa-miR-484 hsa-miR-30c-5p hsa-miR-23b-3p hsa-miR-223-3p hsa-miR-26b-5p hsa-miR-15a-5p hsa-miR-203a-3p hsa-miR-186-5p hsa-miR-193b-3p hsa-miR-423-5p hsa-miR-132-3p hsa-miR-101-3p hsa-miR-25-3p hsa-miR-212-3p hsa-miR-194-5p hsa-miR-374a-5p hsa-miR-93-5p hsa-let-7d-5p hsa-miR-935 hsa-miR-590-3p hsa-miR-335-5p hsa-miR-374b-5p hsa-miR-769-5p hsa-miR-760 hsa-miR-128-3p
hsa-miR-30a-3p hsa-miR-200c-3p hsa-miR-27a-3p hsa-miR-149-5p hsa-miR-19b-3p hsa-miR-125b-5p hsa-miR-675-5p hsa-miR-148b-3p hsa-miR-150-5p hsa-miR-140-5p hsa-miR-103a-3p hsa-miR-124-3p hsa-miR-200a-3p hsa-miR-320a-3p hsa-miR-30a-5p hsa-miR-106a-5p hsa-miR-200b-3p hsa-miR-215-5p hsa-miR-16-5p hsa-let-7e-5p hsa-miR-18a-3p hsa-miR-130b-5p hsa-miR-26a-5p hsa-miR-324-3p hsa-miR-20a-5p
hsa-miR-17-5p hsa-miR-182-5p hsa-miR-21-5p hsa-miR-941 hsa-miR-100-5p hsa-miR-34b-5p hsa-miR-106b-5p
